Organism: Bos taurus
Source: Gene Ontology annotations
Aspect: biological process
Evidence codes: IEA electronic annotation

Genes annotated directly (1):
- ACTN2 (actinin alpha 2): involved in, IEA

GO term: actin filament uncapping
The removal of capping protein from the end of actin filaments to free the ends for addition, exchange or removal of further actin subunits.
Identifier: GO:0051695
Synonyms: F-actin uncapping
Parent terms: is a positive regulation of actin filament depolymerization
